lymphocyte migration
Mus musculus, Gene Ontology annotations

The movement of a lymphocyte within or between different tissues and organs of the body.

Identifier: GO:0072676
Parent terms: is a mononuclear cell migration
Child terms with annotated genes: lymphocyte chemotaxis (26); T cell migration (29); lymphocyte migration into lymphoid organs (11)
Aspect: biological process
Evidence codes: IBA biological aspect of ancestor; IDA direct assay; IEA electronic annotation; IMP mutant phenotype; ISO sequence orthology; ISS sequence or structural similarity

Genes annotated directly (8):
- Abcc1 (ATP-binding cassette, sub-family C member 1): acts upstream of or within, IMP PMID:34088745
- Ccr6 (C-C motif chemokine receptor 6): involved in, IMP PMID:27174992
- Enpp1 (ectonucleotide pyrophosphatase/phosphodiesterase 1): involved in, IDA (occurs in peritoneum) PMID:23169635
- Gata3 (GATA binding protein 3): involved in, ISS; IEA; ISO
- Gba1 (glucosylceramidase beta 1): acts upstream of or within, IMP PMID:22665763
- Ggt5 (gamma-glutamyltransferase 5): acts upstream of or within, IMP PMID:34088745
- Spns2 (SPNS lysolipid transporter 2, sphingosine-1-phosphate): acts upstream of or within, IMP PMID:22406534
- Tbx21 (T-box 21): involved in, IMP PMID:19805038; IBA; IEA; ISO

Further genes annotated to more specific terms (50):
- Adam8 (a disintegrin and metallopeptidase domain 8)
- Artn (artemin)
- Cadm1 (cell adhesion molecule 1)
- Ccl2 (C-C motif chemokine ligand 2)
- Ccl20 (C-C motif chemokine ligand 20)
- Ccl26 (C-C motif chemokine ligand 26)
- Ccl3 (C-C motif chemokine ligand 3)
- Ccl5 (C-C motif chemokine ligand 5)
- Ccr2 (C-C motif chemokine receptor 2)
- Ccr7 (C-C motif chemokine receptor 7)
- Cd69 (CD69 antigen)
- Cd99 (CD99 antigen)
- Ch25h (cholesterol 25-hydroxylase)
- Cklf (chemokine-like factor)
- Crk (Crk proto-oncogene, adaptor protein)
- Crkl (Crk like proto-oncogene, adaptor protein)
- Crtam (cytotoxic and regulatory T cell molecule)
- Cx3cl1 (C-X3-C motif chemokine ligand 1)
- Cxcl10 (C-X-C motif chemokine ligand 10)
- Cxcl12 (C-X-C motif chemokine ligand 12)
- Cxcl13 (C-X-C motif chemokine ligand 13)
- Cxcl16 (C-X-C motif chemokine ligand 16)
- Cxcl17 (C-X-C motif chemokine ligand 17)
- Cxcr3 (C-X-C motif chemokine receptor 3)
- Cyp7b1 (cytochrome P450, family 7, subfamily b, polypeptide 1)
- Ext1 (exostosin glycosyltransferase 1)
- F11r (F11 receptor)
- Fut4 (fucosyltransferase 4)
- Fut7 (fucosyltransferase 7)
- Gas6 (growth arrest specific 6)
- Gnai1 (G protein subunit alpha i1)
- Gpr15 (G protein-coupled receptor 15)
- Gpr15lg (G protein coupled receptor 15 ligand)
- Gpr183 (G protein-coupled receptor 183)
- Gpr25 (G protein-coupled receptor 25)
- Hsd3b7 (hydroxy-delta-5-steroid dehydrogenase, 3 beta- and steroid delta-isomerase 7)
- Icam1 (intercellular adhesion molecule 1)
- Itga4 (integrin alpha 4)
- Itgal (integrin alpha L)
- Itgb7 (integrin beta 7)
- Lrp12 (low density lipoprotein-related protein 12)
- Msmp (microseminoprotein, prostate associated)
- Msn (moesin)
- Myo1g (myosin IG)
- Nedd9 (neural precursor cell expressed, developmentally down-regulated gene 9)
- Plec (plectin)
- S1pr1 (sphingosine-1-phosphate receptor 1)
- Slc12a2 (solute carrier family 12, member 2)
- Wnk1 (WNK lysine deficient protein kinase 1)
- Xcl1 (chemokine (C motif) ligand 1)
